TMEM187 (Homo sapiens): relations recorded in curated interaction databases

TMEM187 interacts with ADRB2 (IntAct/BioGRID) [PMID 28298427]; ARL13B (IntAct/BioGRID) [PMID 32296183]; ATF2 (BIND) [PMID 15546613]; CD79A (IntAct/BioGRID) [PMID 32296183]; CGRRF1 (IntAct/BioGRID) [PMID 32296183]; CISD2 (IntAct/BioGRID) [PMID 32296183]; COMT (IntAct/BioGRID) [PMID 32296183]; CREB3 (IntAct) [PMID 31515488]; CTCF (BIND) [PMID 15669143]; E2F1 (BIND) [PMID 11799066, 11799067]; E2F2 (BIND) [PMID 11799066]; E2F3 (BIND) [PMID 11799066]; E2F4 (BIND) [PMID 11799066, 11799067, 15525513, 15782160]; FAM210B (IntAct/BioGRID) [PMID 32296183]; GORAB (IntAct/BioGRID) [PMID 32296183]; H3-3A (BIND) [PMID 15669143]; H3-3B (BIND) [PMID 15669143]; HNF4A (BIND) [PMID 14988562]; JUN (BIND) [PMID 15546613]; LEUTX (IntAct/BioGRID) [PMID 32296183]; MAX (BIND) [PMID 12808131]; MUC1 (IntAct/BioGRID) [PMID 32296183]; MYC (BIND) [PMID 12808131]; PGRMC2 (IntAct/BioGRID) [PMID 32296183]; POLR2A (BIND) [PMID 15899964].
TMEM187 interacts with RBL1 (BIND) [PMID 11799066]; RBL2 (BIND) [PMID 11799066, 15525513]; SAR1A (IntAct/BioGRID) [PMID 32296183]; SPAG4 (IntAct/BioGRID) [PMID 32296183]; TAF1 (BIND) [PMID 15899964]; TAS2R5 (IntAct/BioGRID) [PMID 32296183]; TMEM14B (IntAct/BioGRID) [PMID 32296183]; TOP3B (BioGRID) [PMID 35748872].